Organism: Rattus norvegicus
Source: Rat Genome Database, Mammalian Phenotype annotations

Genes whose perturbation gives this phenotype (1):
- Aire (autoimmune regulator): PMID:29959280

Phenotype: variable depigmentation
absence or loss of normal pigment in the skin in various and irregular patterns
Identifier: MP:0010016
Synonyms: vitiligo; white skin spotting
Parent terms: is a abnormal skin pigmentation
